Organism: Homo sapiens
Source: miEAA, GO Annotations indirect mature

microRNAs (19):
hsa-miR-4438, hsa-miR-3191-5p, hsa-miR-516a-3p, hsa-miR-504-3p, hsa-miR-516b-3p, hsa-miR-7162-5p, hsa-miR-26b-5p, hsa-miR-6833-3p, hsa-miR-2115-5p, hsa-miR-4768-5p, hsa-miR-3161, hsa-miR-6809-3p, hsa-miR-599, hsa-miR-27b-3p, hsa-miR-122-5p, hsa-miR-335-5p, hsa-miR-3690, hsa-miR-6728-3p, hsa-miR-4254

microRNA set: alkaloid catabolic process (GO:0009822)
